long penis
Homo sapiens, Harmonizome dataset HPO Gene-Disease Associations

Penile length more than 2 SD above the mean for age. (Human Phenotype Ontology, HP_0000040)

Link: http://compbio.charite.de/hpoweb/showterm?id=HP:0000040
Set type: phenotype
Association: gene-phenotype associations by mapping disease genes to disease phenotypes
Measurement: association by data aggregation

Genes (8):
- LHCGR (luteinizing hormone/choriogonadotropin receptor)
- INSR (insulin receptor)
- AKT1 (AKT serine/threonine kinase 1)
- FGFR1 (fibroblast growth factor receptor 1)
- CYP11B1 (cytochrome P450 family 11 subfamily B member 1)
- ESCO2 (establishment of sister chromatid cohesion N-acetyltransferase 2)
- GNAS (GNAS complex locus)
- PTEN (phosphatase and tensin homolog)
